OLIG3 (Homo sapiens): relations recorded in MSigDB transcription factor motif sets

OLIG3 has its expression controlled by ETS2; FOXA2; FOXF2; FOXO1; FOXO4; GATA1; GATA4; GCM1; MECOM; POU1F1; POU2F1; POU3F1; REL; RUNX1; RUNX2; RXRB; SMAD3; SOX9.